Organism: Homo sapiens
Source: Harmonizome dataset GO Biological Process Annotations 2015
Set type: biological process

Genes (172):
ABHD5, ACHE, AGPAT1, AGPAT2, AGPAT3, AGPAT4, AGPAT5, AJUBA, ALOX15, APOA1, APOA2, ARF1, ARF3, ATM, CD81, CDIPT, CDS1, CDS2, CEPT1, CHAT, CHKA, CHKB, CHPT1, CRLS1, CWH43,
DGAT1, DGAT2, DPM1, DPM2, DPM3, ETNK1, ETNK2, FABP5, FAR1, FGF2, FIG4, GNPAT, GPAM, GPAT2, GPAT3, GPAT4, GPCPD1, GPD1, GPD1L, HADHA, HADHB, IMPA1, INPP4A, INPP4B, INPP5D,
INPP5E, INPP5J, INPP5K, INPPL1, LCAT, LCLAT1, LPCAT1, LPCAT2, LPCAT3, LPCAT4, LPGAT1, LPIN1, LPIN2, LPIN3, MBOAT1, MBOAT2, MBOAT7, MGLL, MPPE1, MTM1, MTMR1, MTMR14, MTMR2, MTMR3, MTMR4,
MTMR6, MTMR7, OCRL, PCYT1A, PCYT1B, PCYT2, PEMT, PGAP2, PGAP3, PGS1, PHOSPHO1, PI4K2A, PI4K2B, PI4KA, PI4KB, PIGA, PIGB, PIGC, PIGF, PIGG, PIGH, PIGL, PIGO, PIGU, PIGV,
PIGY, PIGZ, PIK3C2A, PIK3C2B, PIK3C2G, PIK3C3, PIK3CA, PIK3CB, PIK3CD, PIK3CG, PIK3R1, PIK3R2, PIK3R3, PIK3R4, PIK3R5, PIK3R6, PIKFYVE, PIP4K2A, PIP4K2B, PIP5K1A, PIP5K1B, PIP5K1C, PISD, PITPNB, PLA2G10,
PLA2G12A, PLA2G1B, PLA2G2A, PLA2G2D, PLA2G2E, PLA2G2F, PLA2G3, PLA2G4A, PLA2G4C, PLA2G4D, PLA2G4E, PLA2G4F, PLA2G5, PLA2G6, PLAAT3, PLB1, PLBD1, PLCG2, PLD1, PLD2, PLD3, PLD4, PLD6, PLSCR1, PNPLA2,
PNPLA3, PNPLA8, PTDSS1, PTDSS2, PTEN, PTPMT1, PYURF, SACM1L, SELENOI, SH3YL1, SLC27A1, SLC44A1, SLC44A2, SLC44A3, SLC44A4, SLC44A5, SYNJ1, SYNJ2, TAFAZZIN, TAMM41, TPTE2, VAC14

Set: glycerophospholipid biosynthetic process
The chemical reactions and pathways resulting in the formation of glycerophospholipids, any derivative of glycerophosphate that contains at least one O-acyl, O-alkyl, or O-alkenyl group attached to the glycerol residue. (Gene Ontology, GO_0046474)
Link: http://amigo.geneontology.org/amigo/term/GO:0046474
